desensitization of G protein-coupled receptor signaling pathway
Macaca mulatta, Gene Ontology annotations

The process that stops, prevents, or reduces the frequency, rate or extent of G protein-coupled receptor signaling pathway after prolonged stimulation with an agonist of the pathway.

Identifier: GO:0002029
Synonyms: desensitisation of G-protein coupled receptor protein signalling pathway; desensitization of G-protein coupled receptor protein signaling pathway
Parent terms: is a negative adaptation of signaling pathway; is a negative regulation of G protein-coupled receptor signaling pathway
Child terms with annotated genes: G protein-coupled receptor internalization (6)
Aspect: biological process
Evidence codes: IBA biological aspect of ancestor; IEA electronic annotation

Genes annotated directly (2):
- GRK2 (G protein-coupled receptor kinase 2): involved in, IEA; IBA
- LOC100427419 (lymphocyte antigen 6G6e): involved in, IBA

Genes annotated directly: involved in, IEA (9):
- ARR3 (arrestin 3)
- ARRB1 (arrestin beta 1)
- GRK1 (G protein-coupled receptor kinase 1)
- SAG (S-antigen visual arrestin)
- ARRB2 (arrestin beta 2)
- GRK7 (G protein-coupled receptor kinase 7)
- HTT (huntingtin)
- GRK6 (G protein-coupled receptor kinase 6)
- GRK3 (G protein-coupled receptor kinase 3)

Further genes annotated to more specific terms (2):
DRD3 ADM
